Organism: Homo sapiens
Source: Human Phenotype Ontology gene annotations

Genes with this phenotype in their diseases (9):
- ADA2 (adenosine deaminase 2): deficiency of adenosine deaminase 2 (OMIM:615688, 5/33)
- IL21 (interleukin 21): IL21-related infantile inflammatory bowel disease (OMIM:615767, 1/1)
- IL6 (interleukin 6): inflammatory bowel disease 1 (OMIM:266600)
- MEFV (MEFV innate immunity regulator, pyrin): autosomal recessive familial Mediterranean fever (OMIM:249100, 89/373)
- NLRP3 (NLR family pyrin domain containing 3): familial cold autoinflammatory syndrome 1 (OMIM:120100, 1/1)
- NOD2 (nucleotide binding oligomerization domain containing 2): inflammatory bowel disease 1 (OMIM:266600)
- SASH3 (SAM and SH3 domain containing 3): immunodeficiency 102 (OMIM:301082, 2/4)
- SEC61A1 (SEC61 translocon subunit alpha 1): severe congenital neutropenia 11 (OMIM:620674, 1/1)
- SLC19A1 (solute carrier family 19 member 1): immunodeficiency 114 (OMIM:620603, 4/4)

Phenotype: Aphthous ulcer
Oral aphthous ulcers typically present as painful, sharply circumscribed fibrin-covered mucosal defects with a hyperemic border.
Identifier: HP:0032154
Synonyms: Canker sore
Parent terms: is a Erosion of oral mucosa
